DNA strand elongation involved in DNA replication
Drosophila melanogaster, Gene Ontology annotations

The process in which an existing DNA strand is extended by activities including the addition of nucleotides to the 3' end of the strand, complementary to an existing template, as part of DNA replication.

Identifier: GO:0006271
Synonyms: DNA replication elongation
Parent terms: is a DNA strand elongation; part of DNA-templated DNA replication
Child terms with annotated genes: leading strand elongation (8); lagging strand elongation (4); DNA strand elongation involved in cell cycle DNA replication (1)
Aspect: biological process
Evidence codes: IBA biological aspect of ancestor; IDA direct assay; IEA electronic annotation; ISS sequence or structural similarity; NAS non-traceable author statement; TAS traceable author statement

Genes annotated directly (10):
- Br140 (Bromodomain-containing protein, 140kD): involved in, IDA PMID:27198229
- CG8142 (uncharacterized protein): involved in, NAS PMID:24204884; IEA
- Eaf6 (Esa1-associated factor 6): involved in, IDA PMID:27198229
- elg1 (enhanced level of genomic instability 1): involved in, NAS PMID:24204884
- enok (enoki mushroom): involved in, IDA PMID:27198229
- Ing5 (Inhibitor of growth family member 5): involved in, IDA PMID:27198229
- Psf2 (Partner of Sld Five 2): involved in, ISS
- RfC3 (Replication factor C subunit 3): involved in, NAS PMID:24204884
- RfC38 (Replication factor C 38kD subunit): involved in, NAS PMID:24204884; IEA
- RfC4 (Replication factor C subunit 4): involved in, NAS PMID:24204884; TAS PMID:8999859

Genes annotated directly: involved in, IBA (5):
- dpa (disc proliferation abnormal)
- Mcm3 (Minichromosome maintenance 3)
- Mcm7 (Minichromosome maintenance 7)
- mei-218 (meiotic 218)
- PolD2 (DNA polymerase delta subunit 2)

Complexes and other annotated entities (2):
- Enok histone acetyltransferase complex: involved in, IDA PMID:27198229
- DNA replication factor C complex, elg1 variant: involved in, NAS PMID:24204884

Further genes annotated to more specific terms (9):
Chrac-14 Dna2 DNAlig1 DNAlig3 PCNA PCNA2 PolA1 PolE1 Psf1
